protein sumoylation
Candida albicans SC5314, Gene Ontology annotations

The process in which a SUMO protein (small ubiquitin-related modifier) is conjugated to a target protein via an isopeptide bond between the carboxy-terminus of SUMO with an epsilon-amino group of a lysine residue of the target protein.

Identifier: GO:0016925
Synonyms: protein sumolation; small ubiquitin-related protein 1 conjugation; SUMO-protein conjugation; sumoylation
Parent terms: is a peptidyl-lysine modification; is a protein modification by small protein conjugation
Aspect: biological process
Evidence codes: IBA biological aspect of ancestor; IDA direct assay; ISS sequence or structural similarity

Genes annotated directly (3):
- FGR3 (Fgr3p): acts upstream of or within, IDA PMID:26112173 | involved in, IBA
- SMT3 (SUMO family protein): acts upstream of or within, IDA PMID:15277521; ISS PMID:15277521 | involved in, IBA
- UBC9: acts upstream of or within, IDA PMID:26112173 | involved in, IBA

Genes annotated directly: involved in, IBA (4):
CAALFM_CR02770CA MMS21 SIZ1 UBA2
